Organism: Homo sapiens
Source: ChEA3, Enrichr query co-occurrence library
Content: the 300 genes that most often appear with the factor in gene lists submitted for enrichment analysis

Co-occurring genes (299):
DLEC1, NRXN1, KCNMA1, DCLK1, LSAMP, NEGR1, NRXN3, DDR2, NRG1, CXCL10, ROBO2, EBF1, NLGN1, CNTNAP2, ROBO1, LRP1B, PCDH9, PDZRN3, PLCB1, PDE10A, EGR1, LPAR1, PDE4B, PCDH7, SLIT2,
OPCML, TMTC1, HDAC9, FLRT2, EPHA3, ADGRL3, SLC8A1, GRIK5, CDH19, PXDN, ESRRG, SERPINB8, PTPRD, RELN, RCAN2, TSHZ2, SEMA6D, NTM, SLIT1, CDH13, ANKS1B, RORA, CADPS2, PRKG1, CNTN4,
CACNA2D3, AURKB, TOX, SORBS2, ARHGAP42, CSMD1, CNTN1, DNER, ANK2, VAT1L, SYT1, BHLHE40, HOOK1, CDH2, PTPRN2, LTBP1, DDX11, SEMA5A, NAV3, COL11A1, CELF2, COL14A1, SMIM29, CHRM3, SPOCK1,
CACNB2, ZFPM2, MME, NELL2, NR4A2, PDE4D, ANGPT1, TRHDE, AK5, KCNK2, LRRC4C, CXCL12, RBMS3, CADM2, MAMDC2, NFIA, LHFPL3, CPA4, GPC6, GPR158, SEMA3A, VCAN, NCOA3, TENM2, AMPH,
CDH12, NCKAP5, ATRNL1, CLSTN2, RBFOX1, MMP16, MPP2, VSNL1, RYR2, PRUNE2, PTP4A3, TENM4, FAT4, CNTN5, STAC, DIO2, SULF1, LDB2, PCDHB16, METAP2, NBEA, DPP6, NRCAM, GREM2, TGFBR3,
POSTN, KIT, DPYSL2, EDIL3, PLPPR3, RUNX1T1, NR3C2, MEF2C, EPHA4, LAMA2, DLGAP1, HOOK2, THRB, PIEZO2, PDE1A, CACNA2D1, MLF2, PDGFD, ELMO1, NEBL, NFIB, CACNA1A, LRFN5, ETV1, MAN1A1,
NTNG2, PCLO, SYNE1, NTRK2, GRIN2A, SETBP1, PBX1, PTGS2, CTNNA2, PLXNC1, RIMS1, CADPS, ADGRL2, CD36, ADAM12, NCAM1, RAB27B, ADGRB3, AFF3, PID1, SNTB1, TNS1, MAGI2, LGALS12, FGF14,
CDK14, DGKI, CDH18, NCALD, NCAM2, MECOM, MTUS2, THSD7A, CFH, ENOX1, TRPM3, PPARGC1A, SOX5, BCL11A, PTPRM, MAP1B, GALNTL6, ZBTB20, CYP1B1, LRIG1, PCDHGA5, SFRP1, MEIS2, ADAMTSL1, NELL1,
EFNA5, ZNF385B, RGS4, EPHA5, FZD9, CTNNA3, KALRN, PLXNA2, IGFBP5, RNF150, DGKB, FGF12, FMN2, FRY, NAV2, PSD3, SGK1, CHN1, VAV3, SOX6, OSER1, NALCN, CSMD3, ZNF804A, SNAP25,
ETS1, DACH1, AKAP6, NEDD4L, SCG2, COL5A1, TNC, PRKCA, CNTNAP5, ASTN1, GUCY1A1, RAB3C, GLIS3, PDK4, LRRTM4, CCL2, ATP8A2, PRRX1, MN1, INPP4B, TCF7L2, MYLK, COL1A2, PDE3A, SPOCK3,
CHRDL1, TRPS1, TRPC4, COL4A1, SGCD, MICAL2, ARID5B, THBS2, DCC, DOK6, KCND2, IGF1, COL6A3, ADAMTS9, PREX2, PLCB4, SEMA3D, CHEK2, CYYR1, CXCL8, CAVIN2, SEMA3C, LUZP2, SDK1, PDGFRA,
COL4A2, SORCS1, KIAA1217, CNKSR3, GFRA1, CA10, COL5A2, PTPRT, PLXDC2, GNG11, SHANK2, NRP1, PLPP3, ANK3, ABTB3, SHISAL1, LONRF2, SGIP1, FGFR1, F13A1, BASP1, TMEFF2, THBS1, PRDM16

Transcription factor: ZNF385D (zinc finger protein 385D)
